Disease: Recurrent Neisseria infections due to factor D deficiency
Species: Homo sapiens
Database: Orphanet rare diseases and associated genes
Description: Recurrent Neisseria infections due to factor D deficiency is a rare, genetic, primary immunodeficiency disorder characterized by an increased susceptibility to  Neisseria  bacterial infections, resulting from complement factor D deficiency, typically manifesting as recurrent respiratory infections, recurrent meningitis and/or septicemia. Patients typically present fever, purpuric rash, arthralgia, myalgia and undetectable complement factor D plasma concentrations.
Identifier: ORPHA:169467
Parent terms: is a Immunodeficiency due to a complement regulatory deficiency

Associated genes (1):
- CFD (complement factor D): disease-causing germline mutation(s), PMID:16527897
